# dense body

Organism: Caenorhabditis elegans
Source: Gene Ontology annotations
Aspect: cellular component
Evidence codes: IDA direct assay

An electron dense body which may contain granules.

Genes annotated directly (3):
- atn-1 (Alpha-actinin, sarcomeric): located in, IDA PMID:28978740
- deb-1 (Vinculin): located in, IDA PMID:28978740
- sorb-1 (SH3 domain-containing protein;Sorbin and SH3 domain-containing protein 1 homolog): located in, IDA PMID:28978740

Identifier: GO:0097433
Parent terms: is a cellular anatomical structure; part of cytoplasm
